Disease: adenine phosphoribosyltransferase deficiency
Species: Xenopus laevis
Database: Alliance of Genome Resources disease annotations
Description: A purine-pyrimidine metaobolic disorder characterized by the formation 2,8-dihydroxyadenine stones and renal failure secondary to intratubular crystalline precipitation and has material basis in homozygous or compound heterozygous mutation in the gene encoding adenine phosphoribosyltransferase (APRT) on chromosome 16q24.
Identifier: DOID:0060350
Synonyms: 2,8-Dihydroxyadenine Urolithiasis; 2,8-Dihydroxyadeninuria; APRTD; APRT Deficiency; APRT-RELATED CONDITION; APRT-RELATED DISORDERS
Parent terms: is a autosomal recessive disease; is a urolithiasis; is a purine-pyrimidine metabolic disorder
Evidence codes: IEA electronic annotation

Associated genes (1):
- aprt.L (adenine phosphoribosyltransferase L homeolog): implicated via orthology, IEA based on APRT (Hsa)
